Organism: Homo sapiens
Source: DSigDB
Evidence: kinase inhibitor profiling, MRC panel

Targets (3):
- CAMK1 (calcium/calmodulin dependent protein kinase I): 14.0% of control activity at 10.00uM
- MINK1 (misshapen like kinase 1): 10.0% of control activity at 10.00uM
- SRC (SRC proto-oncogene, non-receptor tyrosine kinase): 3.0% of control activity at 10.00uM

Compound: PLX 4032 (Vemurafenib)
